ribokinase activity
Sus scrofa, Gene Ontology annotations

Catalysis of the reaction: ATP + D-ribose = ADP + D-ribose 5-phosphate.

Identifier: GO:0004747
Parent terms: is a phosphotransferase activity, alcohol group as acceptor; is a carbohydrate kinase activity
Aspect: molecular function
Evidence codes: IBA biological aspect of ancestor; IEA electronic annotation

Genes annotated directly (1):
- RBKS (ribokinase): enables, IEA; IBA
